Organism: Homo sapiens
Source: Enrichr library DepMap WG CRISPR Screens Sanger CellLines 2019
Set type: genes whose CRISPR knockout reduces the fitness of a cancer cell line
Resource: https://depmap.org/

Genes (202):
ACIN1, ACO2, ALG13, ALG5, AMD1, AP1S2, APIP, ARFGEF1, ATG14, ATIC, ATP5F1C, ATP5PB, AVP, B3GNT2, B3GNT5, BCS1L, BIRC6, BORA, BRAT1, BTAF1, BTF3, C12orf75, C1QBP, CAD, CCDC86,
CCNC, CDCA5, CDK2, CFLAR, CHKA, CLASRP, CLCC1, COG1, COG3, COQ2, COX19, COX6B1, CPSF4, CXCL2, CYCS, DCP2, DDX1, DDX11, DDX28, DDX3X, DDX51, DEFB103A, DNAJC9, DNM1L, DROSHA,
EAPP, EFNA3, EGFR, FAM153B, FAM91A1, FAR2, FLVCR1, FPGS, GAPDH, GART, GLMN, GMNN, GNB1L, GOLGA8M, GOT2, GPHRA, GTF2IRD2B, HEPN1, HGS, HNRNPA1, HNRNPM, IDH3A, IDI1, IGF1R, IL36B,
IMPDH2, INTS12, ISCA1, ISCA2, JMJD6, KRT86, KRTAP4-8, LGALS9C, LLPH, LRRC37A3, MARS2, MED26, MIB1, MICOS10, MIEF1, MLLT3, MMS19, MRGPRX1, MRPL16, MRPL18, MRPL23, MRPL28, MRPL35, MRPL37, MRPL39,
MRPL41, MRPL43, MRPL47, MRPL48, MRPL55, MRPS18A, MRPS33, MRPS34, MT1B, MTG2, MTHFD1, MUC20, MVD, NAIP, NAMPT, NANS, NASP, NDUFA1, NDUFA6, NDUFA8, NDUFAB1, NDUFB1, NDUFB10, NDUFB7, NDUFB8,
NDUFC2, NELFA, NFE2L2, NOTCH2NLA, NSMCE4A, OARD1, ODF1, OIP5, PDSS1, PFAS, PFDN5, PGAM1, PIK3CA, POLRMT, PPP1R15B, PPP2CA, PPP4R2, PRAC1, PRAMEF2, PRPF39, PSG2, PSMC5, PSMD10, PSMG2, PTMA,
PTP4A1, PTPA, RAB1A, RAB24, RAB7A, RBM10, RFC1, RILP, RPUSD4, SACK1D, SANBR, SART1, SEC16A, SFSWAP, SKP2, SLC35A2, SLC4A7, SLC7A1, SOD2, SOX2, SRSF6, STAG2, STX5, SUGT1, TCERG1,
THG1L, TPTE, TRA2B, TRIM37, TRPM7, TUFM, UBA3, UBA6, UBE2N, UBE2Q1, UBE2S, UGCG, UMPS, UNC50, UQCRC1, UROD, USP8, VCX, VPS37A, WDR46, WDR7, YWHAE, YWHAZ, ZC3H13, ZNF141,
ZNF320, ZNF431

Gene list: LC-1/sq
